chloride channel complex
Bos taurus, Gene Ontology annotations

An ion channel complex through which chloride ions pass.

Identifier: GO:0034707
Parent terms: is a monoatomic ion channel complex
Child terms with annotated genes: glycine-gated chloride channel complex (3)
Aspect: cellular component
Evidence codes: IBA biological aspect of ancestor; IEA electronic annotation

Genes annotated directly (1):
- CLCN7 (chloride voltage-gated channel 7): part of, IBA

Genes annotated directly: part of, IEA (5):
CFTR, GABRA4, TTYH1, TTYH2, TTYH3

Further genes annotated to more specific terms (3):
- GLRA1 (glycine receptor alpha 1)
- GLRA3 (glycine receptor alpha 3)
- GLRB (glycine receptor beta)
